Transcription factor: SP1 (Sp1 transcription factor)
Species: Homo sapiens
Database: ChEA3 tissue library, innate immunity
Content: genes co-expressed with the factor in samples of this tissue

Co-expressed genes (299):
CBL, SLC12A6, ASXL2, TUT7, MBP, DOCK5, TRERF1, TRAPPC8, DUSP7, CASS4, ZNF609, DCAF8, WNK1, GPBP1L1, SCAF11, NFATC3, SETDB1, WDR26, UBE4B, CNOT1, PRAME, RANBP2, PAK2, ROCK1, MED12,
CTC-471F3.5, MARF1, DIAPH1, ZNF740, TLN1, ATP11A, NUFIP2, KLHL2, ARAP3, SPEN, SELENON, ZNF621, SRCAP, ITGAL, EP400, ZNF318, TSHZ1, CREB3L2, CDK13, EDEM3, TAOK3, DUXAP9, BIRC6, BICRAL, KMT2C,
USP34, ANKRD17, ZNF24, CHD9, EP300, ZNF782, FANCE, NCOA2, ZC3H11A, TSSK4, ATM, STK38L, GAPVD1, SEPSECS, ZNF518A, WASF2, PRRC2A, RFLNB, DOCK8, NARS1, NSD1, LASP1, RNPC3, ACAP2, NIPBL,
MTDH, MYSM1, GPATCH8, ARFGEF2, CARD8, UGGT1, ARFGEF1, AL109923.1, SLC25A40, CEP192, BRPF1, TRIM33, DLX3, NOP9, GNRHR2P1, RPS6KA1, CMTM1, PIKFYVE, MTND2P28, PRDM10, CCDC88C, KHDC4, TASOR, SRP72, PDS5A,
SF3B1, SZT2, EVI2B, UBR2, PHF8, AHNAK, ITGA6, CELF1, ZMYND8, PIK3C3, MLXIPL, EPRS1, MT-ND4, STRN, TMEM164, LPP, PPIP5K1, ZNF106, COPA, ADAM10, NIN, XPO7, MAP3K2, USF3, NOTCH2,
AQR, CEP85, REST, IL17RA, DOCK11, PAPOLA, ZFC3H1, BIVM-ERCC5, CDK19, TGIF2-RAB5IF, KDM2A, GTF3C1, PRR14L, NOMO3, SEC31A, RPRD2, ATG2B, PRRC2C, APOC4-APOC2, TRRAP, CFAP58, INO80, ADAM17, ZNF236, AC021106.1,
HMGA1, MED23, RCOR1, RFX7, MBNL1, NCOA3, TRAPPC11, PRKCA, PRP4K, FRY, GJB6, RP11-488L18.4, ZBTB7B, TRIP12, MCM3AP, MT-ND2, PDPR, DGKH, TPP2, RALBP1, AFF1, ARHGAP26, MID1IP1, AP4E1, RP4-800G7.3,
FOXN3, CDK12, ANKHD1-EIF4EBP3, WASH5P, SATB2, NCOR1, POGK, MON2, PDE3B, PTPN7, SYNJ1, ATP11B, RPL32P3, PCM1, CICP16, PPARGC1B, RALGAPA2, RTL3, IQGAP1, BAG6, UTRN, STAC2, EMSY, AHCYL1, PPIP5K2,
TET3, SLC20A1, SUN2, TRAPPC10, USP32, TIPE3, TRIM66, SMG1, MYCBP2, CTCF, RBM26, MT-ND1, KMT2D, ZNF804A, KDM5C, MED1, TMED8, CLCA4, HNRNPA1P49, VWA8, PRR12, CEP350, ESYT2, GABPA, DIAPH2,
ZDHHC3, HOOK3, POLR2J3, FOXJ3, SP3, ZNF528, CCAR1, SRRM2, EIF4G2, MIS18BP1, XKRX, UHMK1, MAPK14, MZF1, SOS2, SREBF2, RASAL2, AL365181.1, MTMR12, IGSF10, BAZ1B, EFCAB14, HSD3BP5, CCDC88A, ERMP1,
ABHD2, NCKAP1L, LGALS8, RNF169, CPSF2, FAM120A, QSER1, CAB39, COL11A2, RAB3GAP2, MT-CO1, RREB1, RP11-206L10.2, PTP4A3, KCNH4, PPP4R3B, DPP8, UBAP2L, EIF4G1, MTATP6P1, STT3B, N4BP2L2, DYRK2, SEC16A, DDI2,
MTOR, TGOLN2, PRKCB, ADGRE4P, ZBTB34, DNAJC13, GIT2, RP11-244H3.4, PDP2, MSN, OR7E94P, ALG1L13P, GATAD2B, LRRC28, PHF12, MEF2D, SPDYE16, QRICH1, MCFD2, RP11-177C12.1, PI4KA, BRD2, RP11-477E3.2, TRIM35
